Autosomal Recessive Polycystic Kidney Disease
Homo sapiens, DisGeNET, all sources

UMLS: C0085548
Class: Disease or Syndrome

Score 0.3 or more (10):
- PKHD1 (PKHD1 ciliary IPT domain containing fibrocystin/polyductin)
- DZIP1L (DAZ interacting zinc finger protein 1 like)
- IFT88 (intraflagellar transport 88)
- AQP1 (aquaporin 1 (Colton blood group))
- CFTR (CF transmembrane conductance regulator)
- SLC4A2 (solute carrier family 4 member 2)
- PKD1 (polycystin 1, transient receptor potential channel interacting)
- EGFR (epidermal growth factor receptor)
- SRC (SRC proto-oncogene, non-receptor tyrosine kinase)
- NPHP3 (nephrocystin 3)

Score 0.1 to 0.3 (18):
- AKT1 (AKT serine/threonine kinase 1)
- CDC25A (cell division cycle 25A)
- MTOR (mechanistic target of rapamycin kinase)
- TSC1 (TSC complex subunit 1)
- TMEM67 (transmembrane protein 67)
- CYS1 (cystin 1)
- ARL3 (ARF like GTPase 3)
- ACE (angiotensin I converting enzyme)
- ELN (elastin)
- NEK1 (NIMA related kinase 1)
- PIK3CA (phosphatidylinositol-4,5-bisphosphate 3-kinase catalytic subunit alpha)
- PANX1 (pannexin 1)
- BICC1 (BicC family RNA binding protein 1)
- SCLT1 (sodium channel and clathrin linker 1)
- NEK8 (NIMA related kinase 8)
- CYP4A22 (cytochrome P450 family 4 subfamily A member 22)
- PKD2 (polycystin 2, transient receptor potential cation channel)
- MIR1225 (microRNA 1225)

Score below 0.1, mostly text-mined (41):
PRKD1, HNF1B, TSC2, P2RX1, P2RX3, P2RX4, P2RX5, P2RX7, P2RY1, P2RY2, P2RX6, P2RX2, PKHD1L1, P2RX5-TAX1BP3, ACTB, AFP, APOE, AVPR2, CASR, ATN1, EGF, EPHA3, GSTA1, SMAD3, MCM3,
MEP1A, NEDD4, PCNA, PXN, PRPH2, STATH, TST, UMOD, ARID1A, PKD2L1, CEP164, ATMIN, DAAM2, SCRIB, PACC1, VANGL2
